# mechanosensory medial triple row bristle

Organism: Drosophila melanogaster
Source: FlyBase phenotype annotations (phenotypic class, or the anatomical structure affected)

Stout, singly-innervated mechanosensory bristle of the medial row of triple row wing sensilla (Hartenstein and Posakony, 1989).

Genes whose perturbation gives this phenotype (2):
- Arf6 (ADP ribosylation factor 6): Arf6<GX16w-> (decreased number) PMID:34779478; Arf6<1> (decreased number) PMID:34779478
- Pkn (Protein kinase N): Pkn<k11209> PMID:24531729; Pkn<rG232> PMID:24531729; Pkn<k06808> PMID:24531729

Identifier: FBbt:00100150
Parent terms: is a wing margin mechanosensory bristle; part of medial row of triple row of wing sensilla
